# Periventricular Nodular Heterotopia 2

Organism: Homo sapiens
Source: Rat Genome Database disease ontology annotations
Evidence codes: EXP inferred from experiment; IAGP association of genotype and phenotype

Genes annotated directly (4):
- ARFGEF2 (ARF guanine nucleotide exchange factor 2): EXP from CTD; IAGP from ClinVar; IAGP from OMIM; 7 more
- FAT4 (FAT atypical cadherin 4): EXP from CTD PMID:24056717
- DCHS1 (dachsous cadherin-related 1): EXP from CTD PMID:24056717
- IRS1 (insulin receptor substrate 1): IAGP from ClinVar PMID:25741868

Identifier: DOID:9002205
Synonyms: ARPHM; Periventricular heterotopia, autosomal recessive; Periventricular heterotopia with microcephaly; Periventricular heterotopia with microcephaly, autosomal recessive; PVNH2
Parent terms: is a periventricular nodular heterotopia
